Organism: Homo sapiens
Source: Enrichr library CellMarker Augmented 2021
Set type: marker genes of a cell type
Resource: http://biocc.hrbmu.edu.cn/CellMarker/

Genes (41):
BIRC5 CD40 SFTPD THBD PROM1 DDR1 ITGA6 IL6ST ITGB4 KRT3 IL1R1 CD24 KRT2 KRT14 SFTPC KRT19 KRT18 KRT6B EPCAM KRT10 SFTPB VCAM1 CEACAM1 KRT8 ICAM1
CDH1 KRT6A KLK3 KRT5 KRT16 NOS2 ST6GAL1 KRT13 KRT1 KRT15 ANPEP CD1D MUC1 IL6R KRT7 ITGAE

Set: Epithelial cell:Undefined
